Organism: Homo sapiens
Source: DSigDB
Evidence: PubChem bioassay activity

Targets (3):
- CYP2D6 (cytochrome P450 family 2 subfamily D member 6 (gene/pseudogene)): Potency 1.2589 uM; Potency 3.9811 uM
- CYP3A4 (cytochrome P450 family 3 subfamily A member 4): Potency 5.0119 uM
- TP53 (tumor protein p53): Potency 12.5893 uM

Compound: CHEMBL441765
